Phenotype: wavelength of movement variant
Species: Caenorhabditis elegans
Database: WormBase phenotype annotations
Description: Any variation in the distance in the line of advance of a body wave from any one point to the next point of corresponding phase compared to control.
Identifier: WBPhenotype:0004024
Parent terms: is a sinusoidal movement variant

Genes whose perturbation gives this phenotype (1):
- jmjd-1.2 (JmjC domain-containing protein;Lysine-specific demethylase 7 homolog): (allele) WBPaper00036110
